# Chylomicron remodeling

Organism: Rattus norvegicus
Source: Reactome, Enrichment Map gene sets
Note: members projected from human orthologs

Genes (10):
Apoa1 Apoa2 Apoa4 Apoa5 Apob Apoc2 Apoc3 Apoe Gpihbp1 Lpl

Identifier: R-RNO-8963901.1
